Disease: cataract 13 with adult I phenotype
Species: Homo sapiens
Database: GenCC gene-disease validity submissions
Identifier: MONDO:0007289

Genes (1):
- GCNT2 (glucosaminyl (N-acetyl) transferase 2 (I blood group)): moderate (autosomal recessive, Ambry Genetics); strong (autosomal recessive, Labcorp Genetics (formerly Invitae)) PMID:11739194 PMID:12424189; definitive (autosomal recessive, G2P) PMID:11739194 PMID:12424189; strong (autosomal recessive, PanelApp Australia) PMID:12424189 PMID:15161861
